Organism: Rattus norvegicus
Source: Rat Genome Database disease ontology annotations
Evidence codes: ISO sequence orthology

Genes annotated directly (5):
- Hmgcr (3-hydroxy-3-methylglutaryl-CoA reductase): ISO from CTD PMID:12477733
- Crp (C-reactive protein): disease progression, ISO PMID:7780142
- Mvk (mevalonate kinase): ISO from OMIM; ISO from CTD PMID:10369261; ISO from ClinVar PMID:10369261
- Tnf (tumor necrosis factor): ISO PMID:7780142
- Mmab (metabolism of cobalamin associated B): ISO from ClinVar PMID:23707710

Disease: mevalonic aciduria
A peroxisomal disease that is characterized by cortical atrophy, microcephaly, dysmorphic facies, muscular hypotonia and intellectual disability and has material basis in mutation in the MVK gene that results in deficiency of mevalonate kinase and impaired cholesterol. biosynthesis.
Identifier: DOID:0050452
Synonyms: DEFICIENCY OF MEVALONATE KINASE; HIDS; MEVA; mevalonate kinase deficiencies; mevalonate kinase deficiency; mevalonicaciduria
Parent terms: is a Hypergammaglobulinemia; is a Metabolic Brain Diseases, Inborn; is a Hereditary Autoinflammatory Diseases; is a peroxisomal disease
